Organism: Homo sapiens
Source: Enrichr library Rummagene signatures
Set type: gene sets mined from supplementary tables of open-access papers
Resource: https://rummagene.com/

Labelled up (167):
ABAT, ABTB2, ACSL6, ADGRG6, ALCAM, ARHGAP31, B4GALT1, BACH2, BCL2L1, BCL3, BHLHE40, BIRC3, BTG2, CACNA1D, CAMK4, CBFA2T3, CCDC28B, CD83, CDH1, CFLAR, CHRNA6, CHST1, CHST15, CHST5, CHST6,
COL1A1, COL6A1, COTL1, CPT1A, CSRNP1, CXCL1, CXCL2, CXCL3, CYLD, DHRS3, DLX2, DUSP10, DUSP5, EGR1, EGR3, ELL2, EPAS1, FAS, FBN2, FERMT2, FEZ1, FILIP1L, FLVCR2, FOSL2, FOXO1,
FZD7, GAD1, GADD45B, GATA3, GEM, ICAM1, ID2, IER2, IER3, IFIT3, IKZF4, IL10RA, IL15, IL18R1, IL27RA, INPP1, INTS6L, IRAK2, IRF2, ITPR1, JADE2, JAG1, JAK3, JAM2, JUNB,
KCNC4, KCNK5, KLF5, KLHL5, LHX2, LMO4, LTB, MAFF, MAML2, MAP3K8, MAP7, MEF2C, MMP2, NAB1, NAMPT, NCOA7, NEDD4L, NEDD9, NFKB2, NFKBIA, NFKBIZ, NIBAN1, NINJ1, NR4A1, NR4A2,
NRARP, OPTN, PAG1, PDGFA, PDLIM4, PHACTR2, PHLDA1, PLAT, POPDC3, PPP1R9B, PRUNE2, PSTPIP2, PTGER4, PTP4A3, RAB27A, RAB9A, RARA, RASSF2, RASSF4, RBMS3, REL, RELB, RGP1, RGS16, RIPPLY2,
RORA, RUNX2, RXRA, SDC4, SEC14L2, SGK1, SH2B3, SLC39A11, SLIT2, SMAD7, SORD, SORL1, SPAG1, SPATC1L, SPOCK2, SSTR2, STX11, STYK1, TAGLN2, TANK, TESPA1, TEX15, TGFBR3, TIFA, TIMP3,
TMCC3, TMEM200A, TNFAIP3, TNFSF9, TNIP1, TRAF1, TRAF4, TRIB1, TSPAN17, VAMP8, VCAM1, VMP1, YAP1, ZBTB1, ZDHHC21, ZEB2, ZFP36L1

Set: PMC3401231-pone.0041003.s005.xls-MOLT Flag-Tax-3 up-Gene Symbol
Study: PMC3401231
